GO term: cellular response to hydroperoxide
Species: Macaca mulatta
Database: Gene Ontology annotations
Description: Any process that results in a change in state or activity of a cell (in terms of movement, secretion, enzyme production, gene expression, etc.) as a result of a hydroperoxide stimulus. Hydroperoxides are monosubstitution products of hydrogen peroxide, HOOH.
Identifier: GO:0071447
Parent terms: is a response to hydroperoxide; is a cellular response to oxidative stress; is a cellular response to oxygen-containing compound
Child terms with annotated genes: cellular response to lipid hydroperoxide (1)
Aspect: biological process
Evidence codes: IEA electronic annotation

Genes annotated directly: involved in, IEA (4):
- CD36 (CD36 molecule)
- DAPK1 (death associated protein kinase 1)
- PRKCD (protein kinase C delta)
- PRKD1 (protein kinase D1)

Further genes annotated to more specific terms (1):
MGST1
